AURKC (aurora kinase C)
Homo sapiens, KEA3, PhosphoNetworks.rawKSI library

Content: substrates found on protein microarrays (PhosphoNetworks)

Substrates (49):
- NEUROD1 (neuronal differentiation 1)
- RBM17 (RNA binding motif protein 17)
- KHDRBS2 (KH RNA binding domain containing, signal transduction associated 2)
- TSSK2 (testis specific serine kinase 2)
- CBX1 (chromobox 1)
- RPA1 (replication protein A1)
- WDR45B (WD repeat domain 45B)
- PRKAR1A (protein kinase cAMP-dependent type I regulatory subunit alpha)
- PINX1 (PIN2 (TERF1) interacting telomerase inhibitor 1)
- CSTF2T (cleavage stimulation factor subunit 2 tau variant)
- POP7 (POP7 ribonuclease P/MRP subunit)
- RSBN1 (round spermatid basic protein 1)
- MRPL10 (mitochondrial ribosomal protein L10)
- EIF4A3 (eukaryotic translation initiation factor 4A3)
- TBC1D10B (TBC1 domain family member 10B)
- ATF6 (activating transcription factor 6)
- SF3B1 (splicing factor 3b subunit 1)
- MYRF (myelin regulatory factor)
- UBA2 (ubiquitin like modifier activating enzyme 2)
- LZTS1 (leucine zipper tumor suppressor 1)
- MT-CO1 (mitochondrially encoded cytochrome c oxidase I)
- TOX (thymocyte selection associated high mobility group box)
- SMPX (small muscle protein X-linked)
- PCDH1 (protocadherin 1)
- PPP2R5D (protein phosphatase 2 regulatory subunit B'delta)
- FHL2 (four and a half LIM domains 2)
- EXOSC7 (exosome component 7)
- CSRP3 (cysteine and glycine rich protein 3)
- NEK3 (NIMA related kinase 3)
- ANKS1A (ankyrin repeat and sterile alpha motif domain containing 1A)
- SKI (SKI proto-oncogene)
- BFAR (bifunctional apoptosis regulator)
- ANKRD1 (ankyrin repeat domain 1)
- HLCS (holocarboxylase synthetase)
- CD99L2 (CD99 molecule like 2)
- PLAGL2 (PLAG1 like zinc finger 2)
- NCBP2 (nuclear cap binding protein subunit 2)
- ZNF221 (zinc finger protein 221)
- STIP1 (stress induced phosphoprotein 1)
- HCLS1 (hematopoietic cell-specific Lyn substrate 1)
- KCNE3 (potassium voltage-gated channel subfamily E regulatory subunit 3)
- TIMM23 (translocase of inner mitochondrial membrane 23)
- LYPLAL1 (lysophospholipase like 1)
- CTTN (cortactin)
- NUP93 (nucleoporin 93)
- CENPA (centromere protein A)
- PPP1R8 (protein phosphatase 1 regulatory subunit 8)
- EZH1 (enhancer of zeste 1 polycomb repressive complex 2 subunit)
- NDUFB4 (NADH:ubiquinone oxidoreductase subunit B4)
